Pathway: TRAF6 mediated induction of NFkB and MAP kinases upon TLR7 8 or 9 activation
Species: Rattus norvegicus
Database: Reactome, Enrichment Map gene sets
Identifier: R-RNO-975138.1
Note: members projected from human orthologs

Genes (81):
Ager, App, Atf1, Atf2, Casp8, Cd14, Chuk, Dusp3, Dusp4, Dusp6, Dusp7, Ecsit, Fos, Hmgb1, Hmgb1l1, Hmgb1l2, Ikbkb, Ikbkg, Irak1, Irak2, Jun, LOC134483981, Lrrc14, Ly96, Map2k3,
Map2k4, Map2k6, Map2k7, Map3k1, Map3k7, Mapk1, Mapk10, Mapk11, Mapk14, Mapk3, Mapk7, Mapk8, Mapk9, Mapkapk2, Mapkapk3, N4bp1, Nfkb2, Nfkbia, Nfkbib, Nkiras1, Nkiras2, Nlrc5, Nlrx1, Nod1, Nod2,
Peli1, Peli2, Peli3, Ppp2ca, Ppp2cb, Ppp2r1a, Ppp2r1b, Ppp2r5d, Rela, Ripk2, Rps27a, Rps6ka1, Rps6ka2, Rps6ka3, Rps6ka5, S100b, Tab1, Tab2, Tab3, Ticam1, Ticam2, Tlr4, Traf2, Traf6, Ubb,
Ubbl1, Ubc, Ube2v1l1, Usp14, Usp18, Vrk3
